Organism: Homo sapiens
Source: miEAA, NPInter mature

microRNAs (20):
hsa-miR-130a-3p, hsa-miR-130b-3p, hsa-miR-145-3p, hsa-miR-150-3p, hsa-miR-19b-1-5p, hsa-miR-301a-3p, hsa-miR-301b-3p, hsa-miR-3129-5p, hsa-miR-3666, hsa-miR-370-3p, hsa-miR-378c, hsa-miR-382-5p, hsa-miR-4295, hsa-miR-431-3p, hsa-miR-454-3p, hsa-miR-499a-3p, hsa-miR-5195-3p, hsa-miR-532-3p, hsa-miR-668-3p, hsa-miR-6835-3p

microRNA set: ST3GAL6
